GO term: RNA lariat debranching enzyme activator activity
Species: Danio rerio
Database: Gene Ontology annotations
Description: Binds to and increases the activity of an RNA lariat debranching enzyme.
Identifier: GO:0061632
Parent terms: is a ribonuclease activator activity
Aspect: molecular function
Evidence codes: IBA biological aspect of ancestor

Genes annotated directly (1):
- cwf19l1 (CWF19 like cell cycle control factor 1): enables, IBA
